Organism: Drosophila melanogaster
Source: FlyBase phenotype annotations (phenotypic class, or the anatomical structure affected)

Genes whose perturbation gives this phenotype (2):
- Cks30A (Cyclin-dependent kinase subunit 30A): Cks30A<KO> PMID:16033797
- DCTN1-p150 (Dynactin 1, p150 subunit): DCTN1-p150<Δ22> PMID:16107559

Phenotype: spindle pole centrosome
